Set: penis
Species: Homo sapiens
Database: Harmonizome dataset GeneRIF Biological Term Annotations
Description: A male organ of copulation that in male mammals including humans usually functions as the channel by which urine leaves the body. (BRENDA Tissue and Enzyme Source Ontology, BTO_0000405)
Set type: biological term
Association: gene-biological term associations from literature-supported statements describing functions of genes
Measurement: association by literature curation

Genes (11):
PTGS2 OXTR PTGES HCRTR1 HCRTR2 HCRT CCND1 SHH THRA THRB MKI67
